Organism: Mus musculus
Source: miEAA, GO Annotations indirect mature

microRNAs (12):
- mmu-miR-1192
- mmu-miR-129-5p
- mmu-miR-136-5p
- mmu-miR-297a-5p
- mmu-miR-297b-5p
- mmu-miR-297c-5p
- mmu-miR-324-3p
- mmu-miR-495-3p
- mmu-miR-592-5p
- mmu-miR-669n
- mmu-miR-758-3p
- mmu-miR-7b-5p

microRNA set: gephyrin clustering involved in postsynaptic density assembly (GO:0097116)
